Organism: Homo sapiens
Source: Harmonizome dataset COMPARTMENTS Curated Protein Localization Evidence Scores
Set type: cellular component
Association: protein-cellular component associations by integrating evidence from manual literature curation
Measurement: association by literature curation

Genes (4):
SIRT2, JAM3, MARVELD2, NFASC

Gene set: paranodal junction
A highly specialized cell-cell junction found in vertebrates, which forms between a neuron and a glial cell, and has structural similarity to Drosophila septate junctions. It flanks the node of Ranvier in myelinated nerve and electrically isolates the myelinated from unmyelinated nerve segments and physically separates the voltage-gated sodium channels at the node from the cluster of potassium channels underneath the myelin sheath. (Gene Ontology, GO_0033010)
